regulation of retinoic acid receptor signaling pathway
Homo sapiens, Gene Ontology annotations

Any process that modulates the frequency, rate or extent of retinoic acid receptor signaling pathway activity.

Identifier: GO:0048385
Synonyms: regulation of RAR signaling pathway; regulation of retinoic acid receptor signalling pathway
Parent terms: is a regulation of intracellular signal transduction
Regulates: regulates retinoic acid receptor signaling pathway
Child terms with annotated genes: positive regulation of retinoic acid receptor signaling pathway (5); negative regulation of retinoic acid receptor signaling pathway (7)
Aspect: biological process
Evidence codes: IBA biological aspect of ancestor; IDA direct assay

Genes annotated directly (3):
- AKR1C3 (aldo-keto reductase family 1 member C3): involved in, IDA PMID:21851338
- DHRS3 (dehydrogenase/reductase 3): involved in, IBA
- SNW1 (SNW domain containing 1): involved in, IDA PMID:14985122

Further genes annotated to more specific terms (12):
- ASXL1 (ASXL transcriptional regulator 1)
- CALR (calreticulin)
- CNOT1 (CCR4-NOT transcription complex subunit 1)
- CTBP2 (C-terminal binding protein 2)
- CYP26A1 (cytochrome P450 family 26 subfamily A member 1)
- CYP26B1 (cytochrome P450 family 26 subfamily B member 1)
- CYP26C1 (cytochrome P450 family 26 subfamily C member 1)
- EZH2 (enhancer of zeste 2 polycomb repressive complex 2 subunit)
- KLF2 (KLF transcription factor 2)
- NR2C1 (nuclear receptor subfamily 2 group C member 1)
- PRAME (PRAME nuclear receptor transcriptional regulator)
- TRIM16 (tripartite motif containing 16)
